Disease: Abnormality of the shoulder
Species: Homo sapiens
Database: DisGeNET, all sources
UMLS: C4025659
Class: Anatomical Abnormality

Score 0.1 to 0.3 (8):
MEOX1, PRNP, NAA10, GDF3, BCOR, HHAT, ERGIC1, GDF6
